# RP11-252P19.2

Organism: Homo sapiens
Source: miEAA, NPInter mature

microRNAs (1):
- hsa-miR-106a-3p
